Gene list: HSE1
Organism: Saccharomyces cerevisiae
Source: YeastEnrichr library PPI Hubs BioGRID 2018
Set type: interaction partners of the named gene

Genes (58):
ACB1 ACC1 ACF2 AIM3 APP1 ARE1 ARG81 ATG17 BRN1 BSP1 BUL1 CCR4 CYC8 DOA1 ECM29 END3 FOX2 GDS1 HER1 HMO1 HSE1 HUA1 LAP3 LAS17 MET31
MTH1 MUM2 MYO5 NDC80 PAF1 PHO4 POC4 POP2 RGC1 RRI2 RRP7 RSP5 RUP1 SBP1 SCD6 SHO1 SKI7 SLA1 SSA1 SSB1 SSB2 STP22 TYE7 UBC UBI4
UBP13 UBP2 UBP7 VPS27 YAR009C YEL023C YMR084W YTA12
